Compound: Tris(2-butoxyethyl) phosphate
Species: Homo sapiens
Database: DSigDB
Evidence: PubChem bioassay activity

Targets (1):
- NR1I2 (nuclear receptor subfamily 1 group I member 2): Potency 5.0119 uM; Potency 25.1189 uM
